compound 43 [PMID: 26751273]
Homo sapiens, Probes & Drugs

Targets (5):
- S1PR1 (sphingosine-1-phosphate receptor 1): agonist; biochemical pActivity 8.8; cellular pActivity 8.5
- S1PR2 (sphingosine-1-phosphate receptor 2): agonist; biochemical pActivity 4.5
- S1PR3 (sphingosine-1-phosphate receptor 3): agonist; biochemical pActivity 5.1
- S1PR4 (sphingosine-1-phosphate receptor 4): agonist; biochemical pActivity 4.4
- S1PR5 (sphingosine-1-phosphate receptor 5): agonist; biochemical pActivity 7.78; cellular pActivity 7.78
